Organism: Homo sapiens
Source: ChEA3 tissue library, cervix
Content: genes co-expressed with the factor in samples of this tissue

Co-expressed genes (300):
AC004076.7, ZNF432, ZNF543, UGT1A1, CPAMD8, BEST3, ANXA2R, TAF8, RP11-153M7.3, CALM2P2, COL28A1, C12orf60, RP11-849H4.2, CYCSP35, CATSPER2, TSPAN19, RP11-542C16.2, AC092933.4, DNM1P46, C4orf36, HERC2P5, RPH3A, WFDC11, ZNF264, GFRA1,
AC138517.6, RP11-457M11.6, RP11-74M13.4, PMCHL2, LRRC37A5P, RAMP3, HERC2P8, ZNF101, METTL2B, ZNF487, RELN, SUCLG2P4, EXD1, RASL10A, GPR4, LRTOMT, PRORY, SAR1B, GNRHR2, OPA3, SSTR2, ABCC13, IFT22, LGALS14, SNX29P2,
SNX18P12, PRKAB1, SEPTIN7P2, RPS11P6, UGT2A1, SLC39A5, KNG1, AC068044.1, DMGDH, KRTAP5-4, MYH13, MCHR2, PDE1B, FAM197Y2, FREM2, GOLGA2P9, CTD-2349B8.1, OR7E21P, MYH4, SEPTIN14, ZIC4, TADA2B, CH17-125A10.1, CCDC60, AC126365.1,
SNX18P14, SPTSSB, RAC1P4, TLR7, RBMXP2, RP11-417N10.5, ATP12A, KRT8P24, HAVCR1, RP1-140J1.4, HNRNPA1P43, KRT18P51, HNRNPABP1, RP11-262D11.2, NBEAP1, CLN8, ZNF670-ZNF695, PPIAP13, SKA2P1, GLYATL2, LLNLF-173C4.1, NOTO, BCAS1, MBD5, KANK3,
TTLL10, NOXO1, IQCN, P2RX2, RGS11, LAMB4, SLC19A3, ZNF250, PDE6A, BCAS4, GABPB2, AL354828.2, LRRC43, CCDC125, RP11-805F19.4, GDF5-AS1, INSL3, AC136289.1, ZNF99, GP2, ZFP2, CCDC144NL, AC008132.13, NSG1, DSCAM,
AC145141.1, CTC-559E9.6, SRP72P2, FANCD2OS, NRROS, COX18, TEKT3, RPL12P42, NIBAN3, NRL, RP11-648O15.1, TUBA5P, RAB36, LRMDA, HTN1, LRCH3, ILDR1, AIRIM, LRRTM4, PPP1R14BP2, CTB-50L17.14, BHMT, BCAS3, SLFN12L, EEF1A1P5,
AC098614.2, AC007040.11, PCP4, C2, SLC27A5, DYNC2LI1, BDKRB1, SUN3, GFRAL, RP11-58E21.1, ZNF83, TRIM69, NUP42, COL9A1, CEP112, GREB1, NPAP1P2, ZNF782, POLN, ZNF519, RP3-499B10.3, ZNF8, RP4-673D20.3, DCC, KCNA7,
RP11-274B21.12, CTD-2554C21.2, C2orf92, NPM1P27, RP11-229P13.2, SLC30A8, ILKAP, IL17RE, PCDHGA8, PTPN7, FBXL18, ACSBG1, RP11-231P20.6, AGXT, RP11-302B13.1, CLCN3P1, FAM180A, RP11-756P10.3, DZANK1, CELP, SHH, SHANK2, NLGN4Y, ZNF875, CCL16,
OLA1P2, ZNF829, GRAMD4P3, HOXC5, EPHA10, RP11-553P9.1, PPM1D, ZNF677, ZNF440, CNTNAP2, VSIG1, ZNF439, TMC1, ZNF114, ZNF17, FHIT, CHST12, PLEKHM1P1, ZNF726, PLEKHB1, AC027612.3, UBAP1L, DFFB, POU5F1B, KRT8P18,
CCDC30, CHRNA3, GUSBP5, ALOX12P2, MAGEB10, CTC-429P9.4, FSD1, CRCP, CA5A, OTUD6A, SMIM22, ING5, PPP1R13B, TBXA2R, IDI2, PLA2G4D, CFAP299, KRT8P11, CLUL1, CCDC24, FNBP1P1, AC074019.2, ZNF365, AC006486.9, ZSWIM7,
PREX2, C6orf141, ZNF540, RP11-1016B18.1, WDR93, SULT2B1, GSG1, KANSL1L, CRIPTO, BMS1P17, GNGT1, C1orf50, TSLIG3C, ABCC9, CXCR5, CCDC157, PADI4, PCDHB16, ZNF461, ATP1A4, RP11-2I17.1, PNLIPP1, NAP1L1P1, TAPBPL, RAD9B,
GTF2IRD2P1, CTD-3088G3.8, MRO, C10orf67, ORAI2, CRB3, POLR2J4, RNF223, ENDOV, CYP2B6, YIPF4, LY6G5C, TMEM86A, ZNF70, TTPAL, ZCWPW2, TMEM116, PPM1F, DTNA, CIART, ATP9B, RP4-701O16.5, ASB3, GCC2, RP11-455G16.1

Transcription factor: ZNF552 (zinc finger protein 552)
